GO term: alpha-L-arabinofuranosidase activity
Species: Bos taurus
Database: Gene Ontology annotations
Description: Catalysis of the hydrolysis of terminal non-reducing alpha-L-arabinofuranoside residues in alpha-L-arabinosides.
Identifier: GO:0046556
Synonyms: polysaccharide alpha-L-arabinofuranosidase activity
Parent terms: is a hydrolase activity, hydrolyzing O-glycosyl compounds
Aspect: molecular function
Evidence codes: IEA electronic annotation

Genes annotated directly (2):
- OTOG (otogelin): enables, IEA
- OTOGL (otogelin like): enables, IEA
